GO term: ATP hydrolysis activity
Species: Pseudomonas aeruginosa PAO1
Database: Gene Ontology annotations
Description: Catalysis of the reaction: ATP + H2O = ADP + H+ phosphate. ATP hydrolysis is used in some reactions as an energy source, for example to catalyze a reaction or drive transport against a concentration gradient.
Identifier: GO:0016887
Synonyms: adenosine 5'-triphosphatase activity; adenosine triphosphatase activity; adenosinetriphosphatase activity; ATP hydrolase activity; ATP phosphohydrolase activity
Parent terms: is a ribonucleoside triphosphate phosphatase activity; part of ATP-dependent activity
Aspect: molecular function
Evidence codes: IBA biological aspect of ancestor; IDA direct assay; IEA electronic annotation

Genes annotated directly (3):
- msbA (transporter MsbA): enables, IDA PMID:17644517; IEA
- pilB (type 4 fimbrial biogenesis protein PilB): enables, IDA PMID:18174131; IEA; IBA
- pilT (twitching motility protein PilT): enables, IDA PMID:18174131; IBA

Genes annotated directly: enables, IEA (129):
PA0326 PA3314 PA0073 PA0716 PA0787 PA4909 PA2912 PA5503 PA4862 PA2341 PA2840 ccmA nosF PA0860 PA5376 PA1697 ftsE PA4037 dnaB PA1429 PA4506 PA3375 recB PA1386 PA3514
PA3838 znuC mgtA PA2329 fepC PA4595 PA4192 PA4505 PA3538 PA5074 uvrA PA2061 PA0136 recD PA4910 PA1425 PA3228 PA0603 potA2 spuF modC PA2942 PA2350 PA1759 rhl
PA4282 braF braG PA1964 PA1256 rep PA1113 PA4223 PA3672 lon PA3447 PA2875 PA2408 PA3442 kdpB PA2613 PA0657 PA5152 priA PA4461 PA4861 PA3187 PA2435 PA4322 nirQ
PA2707 PA3481 PA5037 PA5252 aprD aotP PA3920 PA4222 recG PA0428 PA4706 PA3254 fliI PA3019 PA2857 PA3891 PA3376 uvrD PA1807 PA1527 PA3728 PA3070 PA5094 PA0779 PA1339
hasD PA4594 ftsH cysA PA3937 hisP pvdE PA0184 clpV1 PA2308 PA2987 PA4143 PA1045 PA5231 PA0206 PA3690 wzt phnC2 uvrB PA1549 PA4873 pvdT PA1876 rbsA PA2812
PA4064 ruvB PA2294 pstB

Genes annotated directly: enables, IBA (9):
fleN, PA0686, PA2677, PA3272, PA5210, secA, tadA, tadZ, xcpR

Genes annotated directly: enables, IEA; IBA (21):
PA4539, PA2353, PA4456, clpB, mutL, clpX, PA2725, hslU, dnaK, PA3365, minD, hscA, clpA, PA4673, PA1662, htpG, PA1068, PA4438, PA3212, PA2371, PA0459
